striated muscle cell development
Canis lupus familiaris, Gene Ontology annotations

The process whose specific outcome is the progression of a striated muscle cell over time, from its formation to the mature structure. Striated muscle cells contain fibers that are divided by transverse bands into striations, and cardiac and skeletal muscle are types of striated muscle.

Identifier: GO:0055002
Parent terms: is a muscle cell development; part of striated muscle cell differentiation
Child terms with annotated genes: myotube cell development (11); myofibril assembly (51); cardiac muscle cell development (28)
Aspect: biological process
Evidence codes: IEA electronic annotation

Genes annotated directly (2):
- LMOD3 (leiomodin 3): involved in, IEA
- SDC1 (syndecan 1): involved in, IEA

Further genes annotated to more specific terms (74):
SIX4, KLHL40, TMEM182, LRRC10, MYORG, NRAP, NEURL2, ASB2, MYH7, MYBPH, SHOX2, KLHL41, CASQ2, MYPN, FHL2, TMOD3, TCAP, MYOD1, FHOD3, BMP10, ISL1, ANHX, MYOZ3, TTN, ALPK2,
MYBPC2, MYBPC3, NEB, ACTN2, A0A8I3PVT0, A0A8I3Q9G4, CSRP3, MYOM3, CFLAR, PDGFRA, TBX5, MYOM1, PLEC, NKX2-6, HEY2, MAML1, CSRP2, MYBPHL, TNNT2, IGSF22, A0A8I3PEZ2, MYLK3, CAV2, MYBPC1, MYH11,
MYOM2, TMOD4, BMPR1A, NEBL, MYL12B, SELENON, TNNT3, CSRP1, ACTA1, RYR1, TMOD1, TNNT1, LMOD2, PGM5, A0A8I3ML75, SIX1, MYOZ2, PROX1, WDR1, ALPK3, PRICKLE1, PDGFRB, LMOD1, FLII
